Organism: Homo sapiens
Source: GenCC gene-disease validity submissions

Genes (2):
- PTCH1 (patched 1): strong (autosomal dominant, PanelApp Australia) PMID:11941477 PMID:17001668
- SLC20A1 (solute carrier family 20 member 1): strong (autosomal dominant, PanelApp Australia) PMID:27013921 PMID:32850778

Disease: exstrophy-epispadias complex
Identifier: MONDO:0017919
